influenza
Homo sapiens, Harmonizome dataset GeneRIF Biological Term Annotations

An acute viral infection of the respiratory tract, occurring in isolated cases, in epidemics, or in pandemics; it is caused by serologically different strains of viruses (influenzaviruses) designated A, B, and C, has a 3-day incubation period, and usually lasts for 3 to 10 days. It is marked by inflammation of the nasal mucosa, pharynx, and conjunctiva; headache; myalgia; often fever, chills, and prostration; and occasionally involvement of the myocardium or central nervous system. (Experimental Factor Ontology, EFO_0001669)

Set type: biological term
Association: gene-biological term associations from literature-supported statements describing functions of genes
Measurement: association by literature curation

Genes (207):
VEGFA CCNT1 MAPK8 RAB11A TXN IFNL1 PDCD1 IFNAR1 TMPRSS11D CHD6 NCBP1 ISG15 KLK12 LGALS9 IPO5 IFNA1 CD55 DEFA1 DDX39B DEFB103B PIK3R2 SCRIB VPS4A KIR2DL5B CHRM2
NUCLEOLIN IKBKB GNB2 PRKD3 CD8A TP53 HLA-DRB1 ILF3 PAK1 CRK F2 CD4 TMPRSS11E CPSF4 CDK9 IFNG RPS6KA3 CXCL8 LGALS1 NR3C1 MYL1 SOCS1 CXCL10 TMPRSS4 IL15
CLEC4M AIMP2 UBE2I PPIA CCL3 KLK5 IFIH1 HDAC8 CLU ACE2 F2RL1 MAPK14 CRKL TNF CASP3 SOCS3 CFTR LSM14A EIF4B ADAR DHX58 EIF2AK2 IKBKG EBI3 SFTPB
ANXA2 STAT1 DHX9 PML SFTPD CD81 RELA PARP10 MIR29C HMGB1 TNFSF10 LGALS8 MAP3K5 DNAJA1 ITK SGPL1 LAMP3 FCGR2A ERN1 PLD2 PPP6C MBL2 MIR939 TRAF1 STAU1
HSPA8 APOBEC3G TRIM22 APCS KPNA4 RSAD2 SGK1 DDX21 KIR2DS5 NCR1 IVNS1ABP IFITM3 DRC4 HSPA4 BAX NXF1 HNRNPK IL27 DLG1 HNRNPA2B1 MIR29A CCL11 PIK3CA JUN MOAP1
VPS4B DMBT1 SFPQ IFNB1 RUVBL2 AGFG1 MIRLET7C KPNA1 HAVCR2 HLA-A BCL2L2 IL32 MIR141 FN1 PIK3R1 KIR3DS1 IFNA2 MIR146A RIGI MUC1 MIF PTGES3 IL6 KIR2DL5A ACTN4
MAVS TMPRSS2 ATP1B1 CCL2 ANXA6 CD209 SIVA1 IRF7 HLA-B LILRB1 HLA-C RTRAF VPS28 BST2 BAD NOS2 PTK2 EIF4E ARHGAP21 ST3GAL4 SPHK1 FCN3 PTGS2 HSP90AA1 MAGI1
AICDA TLR3 IRF3 CASP1 MX1 TGFB1 ST14 SETD7 PLG ERVW-1 IFITM1 TLR10 TNFSF9 CD244 HDAC6 IL10 PTX3 KIR2DL1 FHL2 HAX1 MAP1LC3A ATXN10 PEPD COX6C MIR4276
TMPRSS13 HLA-DMB CDC42 SUMO1 KLRG1 CCL5 TSG101
